Organism: Homo sapiens
Source: Harmonizome dataset CCLE Cell Line Gene Mutation Profiles
Set type: cell line
Association: gene-cell line associations by mutation of gene in cell line
Measurement: gene mutation by hybrid capture sequencing

Genes (159):
ADAMTS18, NFIA, ADAMTS19, CILK1, STAT1, NR1H2, FGFR3, PIK3C2G, CDKL3, AIFM3, NIN, BCL11A, CASTOR3P, FANCD2, MAF, EPHA6, TTN, CTNNA2, PAX3, MSH3, HERC2, OR2L13, FLI1, CDH2, TFEB,
TG, HIF1A, NTRK2, FLT4, FLCN, TP63, LASP1, CLTCL1, PXDN, TSSK4, BRCA2, SPEG, FANCC, VEGFC, FANCM, TP53, CEP43, UBE2O, CHD1, CSF1R, UNC79, TMEM123, NLK, PPARD, ITPR2,
CSMD3, PDE4DIP, NEXMIF, MAML2, CHD9, RGL4, PCM1, PRKDC, MAP3K20, EXT2, PAXIP1, OBSCN, NEK3, EIF4EBP1, EHBP1, FBN2, SMARCA4, MAP3K14, ACSL6, ETV1, KLK7, NLRP3, RBPJ, NCOA3, NFATC1,
CHD5, IL21R, FMN2, PGGT1B, EGF, HNF1A, KAT6A, PMS1, ILK, EIF4G1, AKAP9, PTPRC, LRP1B, LRRK1, ROCK2, NYNRIN, MLLT6, TACC3, NPR1, CIT, GRIA3, ATR, DYRK1A, ANAPC5, TRPS1,
BRIP1, TEC, MCM3AP-AS1, RIMS2, BRD2, TLR3, LRRK2, COQ8A, PTPN11, PRDM16, NAV3, MAP3K1, ADAM28, CREB3L2, IRAK3, STRADA, STK31, IL2RA, RASGRF1, NCAM1, TCF21, ADAM17, ATRX, BUB1B, PAX5,
TENM1, CHIC2, CAMKV, SEPTIN9, MAML3, STK33, ROS1, CDK11B, LAMA1, TRIO, TP73, MERTK, FIP1L1, WNK4, PCDH15, ACACA, CASP1, TNNI3K, MAP4K3, ARID1A, CNTN6, DEK, WLS, MYT1, GUCY2C,
ARFGEF1, MAPKAPK3, ALPK1, PIK3C2B, MAST2, AKAP12, ERCC2, FCGR2B, RIPK4

Gene set: NCIH661
